Organism: Drosophila melanogaster
Source: Gene Ontology annotations
Aspect: molecular function
Evidence codes: EXP inferred from experiment; IBA biological aspect of ancestor; IDA direct assay; IEA electronic annotation; IKR key residues; IMP mutant phenotype; ISA sequence alignment; ISS sequence or structural similarity; NAS non-traceable author statement; TAS traceable author statement

Genes annotated directly (18):
- Abl: enables, IDA PMID:10892742; IMP PMID:17804420; IDA PMID:19217428; IMP (has input arm) PMID:22340496; 5 more
- Ack: enables, IMP (has input SH3PX1) PMID:10823906; EXP PMID:11773052; IDA PMID:18816840; IDA PMID:27462444; 2 more
- Ack-like (Activated Cdc42 kinase-like): enables, NAS PMID:9731193; IEA; ISS; IBA
- Btk: enables, IDA PMID:1397284; IMP PMID:24436419; IMP (has input arm; part of female germline ring canal formation) PMID:25803041; IEA; 1 more
- Cad96Ca (Cadherin 96Ca): enables, IDA PMID:19525935; IMP PMID:19525935; NAS PMID:9731193; IEA
- Csk: enables, IDA PMID:14508523; IDA PMID:15107833; IEA
- Doa (Darkener of apricot): enables, EXP PMID:7926721; EXP PMID:8910305; IEA
- Dyrk2: enables, EXP PMID:12786602; IEA
- FER: enables, IEA; IBA; ISS PMID:1898762
- Hipk: enables, IBA
- hop (hopscotch): enables, TAS; IEA
- htl (heartless): enables, IEA; ISS PMID:8112607
- InR (Insulin-like receptor): enables, IDA PMID:10455177; IDA PMID:38071609; EXP PMID:7628438; IMP PMID:8603594; 1 more
- Nrk: enables, IDA PMID:9115253; IEA
- Ror (Ror): enables, NAS PMID:8394009; IEA
- Shark: enables, IEA; IBA
- Src42A (Src oncogene at 42A): enables, NAS PMID:8682295; IEA
- Wee1: enables, IDA PMID:19800237; IDA (has input Cdk1) PMID:8573790; IBA; IEA

Genes annotated directly: enables, IEA (22):
Alk, btl, cdi, CG3277, Drl-2, Dsor1, Dyrk3, Egfr, Eph, Fak, hep, ksr, mnb, otk, Pitslre, Pvr, Ret, sev, Src64B, Tcs5, Tie, tor

Shown not to apply (2):
- Drl-2 : enables, ISS
- ninaC (neither inactivation nor afterpotential C): enables, IKR PMID:2449973; IDA PMID:8755717

Further genes annotated to more specific terms (2):
Ddr, CG31431

GO term: protein tyrosine kinase activity
Catalysis of the reaction: ATP + a protein tyrosine = ADP + protein tyrosine phosphate.
Identifier: GO:0004713
Synonyms: protein-tyrosine kinase activity
Parent terms: is a protein kinase activity
Child terms with annotated genes: transmembrane receptor protein tyrosine kinase activity (19); non-membrane spanning protein tyrosine kinase activity (12)
